Organism: Homo sapiens
Source: miEAA, GO Annotations indirect mature

microRNAs (5):
- hsa-miR-7-5p
- hsa-miR-320a-3p
- hsa-miR-375-3p
- hsa-miR-29b-3p
- hsa-miR-877-3p

microRNA set: intracellular water homeostasis (GO:0009992)
